Organism: Homo sapiens
Source: Enrichr library Rare Diseases GeneRIF ARCHS4 Predictions
Set type: genes associated with a disease
Resource: https://www.ncbi.nlm.nih.gov/gene/about-generif

Genes (200):
NR1H3 DRAM1 ABR TMEM51 SIGLEC9 KMO C1QA ASAH1 SLC43A2 TRAF1 TMEM127 VAC14 LILRB4 IER3 SLAMF7 SLC37A2 PLD3 GPNMB C1QC ACP5 OSGIN1 HMOX1 CCR1 C3AR1 TLR2
ARHGAP31 RASSF4 TPRA1 MS4A4A MAN2B1 ACP2 ADORA2A MSR1 FTL TYROBP SLC2A6 NINJ1 CEBPB PLEKHO2 PIM3 ATP6V1B2 SPI1 CD163 GBA1 ACSL1 CAPG TBC1D2 DPP7 RAB7B HCK
TNFRSF1B NFKBIE LAMP1 TREM2 ARHGEF10L WBP2 PIK3R5 ATP6AP1 CTSD LGMN SQOR MMP19 FCGRT TRPM2 LILRB2 CCRL2 PDXK RP11-295K3.1 SRC GRINA PLAUR RNASE1 CD63 TICAM1 CTSA
APOE GAS7 HEXA TNS3 CYP1B1 PSAP PILRA NCF2 FNIP2 CMKLR1 SOCS3 ARHGEF11 METRNL NPL GNS AMPD3 CTSH CD4 IL1RN LACC1 ABCD1 CXCL3 CD68 FPR3 CSF1R
KCNK13 EMILIN2 LILRB5 GPR137B BCL3 CREG1 SIRPA SIGLEC1 NIPAL4 CCR5 MS4A7 TYMP ADA2 ATP6V0D1 PLA2G7 RAPGEF1 ADAP2 EPB41L3 FAM20C SLAMF8 GRN IRAK2 CD84 RAB5C NUCB1
FUCA1 DAGLA CTSZ FTH1 SLC15A3 CLCN7 VSIG4 PFKFB3 SPSB1 RELB C5AR1 USP12 SEMA6B PKD2L1 MSC SLCO2B1 MOB3C RAB20 RGL1 CYP27A1 KIAA0930 ICAM1 TNIP1 SLC36A1 LHFPL2
CH507-9B2.1 MGAT1 CXCL16 SLC26A11 PI4K2A TOLLIP OGFR HEXB USF2 CD274 CTSB SPHK1 IFNGR2 RNF19B SBNO2 NPC2 UNC93B1 SLC49A3 EHD1 ARL8A IRF5 NFKB2 FCER1G CD14 CTSL
FOLR2 TNFRSF14 MYO9B LACTB MAPKAPK2 IFI30 GPR84 ABHD12 TNFAIP2 CST3 TMBIM1 CHMP4B FLVCR2 TPCN1 GAA CYBB MAFB SRXN1 TOM1 ZC3H12A STAB1 PLEKHM2 MMP9 OSCAR GM2A

Set: Ceroid storage disease
